Organism: Candida parapsilosis CDC317
Source: Gene Ontology annotations
Aspect: biological process
Evidence codes: IEA electronic annotation

Genes annotated directly (1):
- UBC8 (E2 ubiquitin-conjugating protein): acts upstream of or within, IEA

GO term: negative regulation of mitochondrial fusion
Any process that decreases the frequency, rate or extent of merging of two or more mitochondria within a cell to form a single compartment.
Identifier: GO:0010637
Parent terms: is a regulation of mitochondrial fusion; is a negative regulation of organelle organization; is a negative regulation of developmental process
Regulates: negatively regulates mitochondrial fusion
